microRNA set: FBXO7
Species: Homo sapiens
Database: miEAA, miRTarBase mature

microRNAs (3):
- hsa-miR-122-5p
- hsa-miR-127-5p
- hsa-miR-877-5p
